Organism: Candidozyma auris
Source: Gene Ontology annotations
Aspect: biological process
Evidence codes: IEA electronic annotation

Genes annotated directly (1):
- B9J08_004858: acts upstream of or within, IEA

Further genes annotated to more specific terms (17):
B9J08_000436, B9J08_000528, B9J08_000645, B9J08_001090, B9J08_001106, B9J08_001183, B9J08_002146, B9J08_002298, B9J08_002657, B9J08_002691, B9J08_002920, B9J08_003437, B9J08_003442, B9J08_003869, B9J08_004998, CJI97_000562, CJI97_001516

GO term: cellular detoxification
Any process carried out at the cellular level that reduces or removes the toxicity of a toxic substance. These may include transport of the toxic substance away from sensitive areas and to compartments or complexes whose purpose is sequestration of the toxic substance.
Identifier: GO:1990748
Parent terms: is a cellular process; is a detoxification; part of cellular response to toxic substance
Child terms with annotated genes: cellular detoxification of nitrogen compound (2); cellular oxidant detoxification (10); cellular detoxification of aldehyde (1); cellular detoxification of fluoride (1); cellular detoxification of metal ion (3)
